# Abnormal Proprioceptive Neuron Morphology MP:0004297

Organism: Mus musculus
Source: Enrichr library MGI Mammalian Phenotype Level 4 2024
Set type: genes associated with a phenotype
Resource: http://www.informatics.jax.org/

Genes (9):
- Bax (BCL2-associated X protein)
- Egr3 (early growth response 3)
- Gbx1 (gastrulation brain homeobox 1)
- Ndn (necdin, MAGE family member)
- Ngfr (nerve growth factor receptor (TNFR superfamily, member 16))
- Ntf3 (neurotrophin 3)
- Ntrk1 (neurotrophic tyrosine kinase, receptor, type 1)
- Ntrk3 (neurotrophic tyrosine kinase, receptor, type 3)
- Olig2 (oligodendrocyte transcription factor 2)
